PANK2 (Homo sapiens): relations recorded in MSigDB transcription factor motif sets

PANK2 has its expression controlled by LEF1; TCF4; TFCP2.